microRNA set: regulation of vascular endothelial growth factor receptor signaling pathway (GO:0030947)
Species: Mus musculus
Database: miEAA, GO Annotations indirect mature

microRNAs (4):
- mmu-miR-184-3p
- mmu-miR-19a-3p
- mmu-miR-200a-3p
- mmu-miR-31-5p
